Gene list: Pancreatic Fistula
Species: Homo sapiens
Database: Harmonizome dataset DisGeNET Gene-Disease Associations
Link: https://www.disgenet.org/browser/0/1/0/C0030290
Set type: disease
Association: gene-disease associations curated from genetic association studies
Measurement: genetic association by data aggregation from genome-wide association and other genetic association studies

Genes (9):
ALB CELA3B CORO7 CPQ CRP DNTT IL6 SST TCF21
